peroxidase inhibitor activity
Rattus norvegicus, Gene Ontology annotations

Binds to and stops, prevents or reduces the activity of peroxidase.

Identifier: GO:0036479
Parent terms: is a enzyme inhibitor activity
Aspect: molecular function
Evidence codes: IEA electronic annotation; ISO sequence orthology; ISS sequence or structural similarity

Genes annotated directly (3):
- Cp (ceruloplasmin): enables, ISS; ISO
- Hdac6 (histone deacetylase 6): enables, ISO
- Lrrk2 (leucine-rich repeat kinase 2): enables, IEA; ISO
